# carcinoma, papillary; thyroid neoplasms

Organism: Homo sapiens
Source: Harmonizome dataset GAD Gene-Disease Associations
Set type: disease
Association: gene-disease associations curated from genetic association studies
Measurement: genetic association by data aggregation from genome-wide association and other genetic association studies

disease cluster belonging to disease group cancer (Genetic Association Database)

Genes (21):
- BRAF (B-Raf proto-oncogene, serine/threonine kinase)
- CYP1A1 (cytochrome P450 family 1 subfamily A member 1)
- EGFR (epidermal growth factor receptor)
- GSTM1 (glutathione S-transferase mu 1)
- GSTP1 (glutathione S-transferase pi 1)
- GSTT1 (glutathione S-transferase theta 1)
- HLA-C (major histocompatibility complex, class I, C)
- IL10 (interleukin 10)
- LIG4 (DNA ligase 4)
- NAT2 (N-acetyltransferase 2)
- NQO1 (NAD(P)H quinone dehydrogenase 1)
- NRAS (NRAS proto-oncogene, GTPase)
- PIK3CA (phosphatidylinositol-4,5-bisphosphate 3-kinase catalytic subunit alpha)
- PRKDC (protein kinase, DNA-activated, catalytic subunit)
- RAD51 (RAD51 recombinase)
- RAD52 (RAD52 DNA repair protein)
- RAP1A (RAP1A, member of RAS oncogene family)
- RAP1B (RAP1B, member of RAS oncogene family)
- TP53 (tumor protein p53)
- XRCC3 (X-ray repair cross complementing 3)
- XRCC4 (X-ray repair cross complementing 4)
